GO term: nitrate reductase activity
Species: Aspergillus nidulans FGSC A4
Database: Gene Ontology annotations
Description: Catalysis of the reaction: nitrite + acceptor = nitrate + reduced acceptor.
Identifier: GO:0008940
Parent terms: is a oxidoreductase activity, acting on other nitrogenous compounds as donors
Child terms with annotated genes: nitrate reductase [NAD(P)H] activity (6)
Aspect: molecular function
Evidence codes: IEA electronic annotation

Genes annotated directly (1):
- niaD (nitrate reductase niaD): enables, IEA

Further genes annotated to more specific terms (5):
ANIA_03778, ANIA_08449, cnxG, cnxH, ANIA_00947
